# cellular response to glucoside

Organism: Rattus norvegicus
Source: Gene Ontology annotations
Aspect: biological process
Evidence codes: IDA direct assay

Any process that results in a change in state or activity of a cell (in terms of movement, secretion, enzyme production, gene expression, etc.) as a result of a glucoside stimulus.

Genes annotated directly (1):
- Nfkb1 (nuclear factor kappa B subunit 1): involved in, IDA PMID:16842873

Identifier: GO:1904632
Synonyms: cellular response to glucosides
Parent terms: is a cellular response to oxygen-containing compound; is a response to glucoside
